# exhaled

Organism: Homo sapiens
Source: Harmonizome dataset GeneRIF Biological Term Annotations
Set type: biological term
Association: gene-biological term associations from literature-supported statements describing functions of genes
Measurement: association by literature curation

Genes (20):
ARG2 BIRC5 CCL11 CXCL8 EDN1 GSDMB IL10 IL17A IL2 IL4 IL6 LEP LYRM9 MMP9 NOS2 NOS3 PTGS2 TNF TREM1 VEGFA
